BAG4 (Homo sapiens): relations recorded in curated interaction databases

BAG4 interacts with ABI2 (IntAct/BioGRID) [PMID 32296183]; ACOT7 (IntAct/BioGRID) [PMID 32296183]; ADAMTSL4 (IntAct/BioGRID) [PMID 32296183]; AHSA1 (BioGRID) [PMID 35271311]; ALG13 (IntAct/BioGRID) [PMID 32296183, 34133714]; ANKHD1 (BioGRID) [PMID 34133714]; APOBEC1 (BioGRID/HPRD) [PMID 14559896]; ARHGAP18 (BioGRID) [PMID 35271311]; ARID5A (IntAct/BioGRID) [PMID 32296183]; ARIH2 (BioGRID) [PMID 31253590]; ATAD2 (IntAct/BioGRID) [PMID 25640309]; ATOSB (IntAct/BioGRID) [PMID 32296183]; ATP23 (IntAct/BioGRID) [PMID 32296183]; BAP1 (IntAct/BioGRID) [PMID 25640309]; BCAS3 (IntAct/BioGRID) [PMID 25640309]; BCAS4 (BioGRID) [PMID 25640309]; BCL2 (BIND/HPRD) [PMID 11527400]; BCL6B (IntAct/BioGRID) [PMID 32296183]; BCORL1 (IntAct/BioGRID) [PMID 28514442, 33961781]; BEX1 (IntAct/BioGRID) [PMID 25640309]; BLZF1 (IntAct/BioGRID) [PMID 32296183]; BMS1 (BioGRID) [PMID 34133714]; BRCA2 (IntAct/BioGRID) [PMID 28514442, 33961781]; BRPF3 (BioGRID) [PMID 31753913]; C3orf38 (IntAct/BioGRID) [PMID 28514442, 32296183, 33961781].
BAG4 interacts with CAND1 (IntAct/BioGRID) [PMID 21145461]; CAPZB (BioGRID) [PMID 35271311]; CASP2 (IntAct/BioGRID) [PMID 32296183]; CASZ1 (IntAct/BioGRID) [PMID 25640309]; CBFA2T2 (IntAct/BioGRID) [PMID 32296183]; CCL5 (IntAct/BioGRID) [PMID 25640309]; CCNF (BioGRID) [PMID 36114006]; CD93 (IntAct/BioGRID) [PMID 25036637]; CDC6 (BIND) [PMID 11527400]; CEP55 (BioGRID) [PMID 34133714]; CFTR (IntAct) [PMID 36012204]; CIMAP1C (IntAct/BioGRID) [PMID 32296183]; COPS5 (IntAct/BioGRID) [PMID 21145461]; CPSF7 (BioGRID) [PMID 34133714]; CUL1 (IntAct/BioGRID) [PMID 21145461]; CUL2 (IntAct/BioGRID) [PMID 21145461]; CUL3 (IntAct/BioGRID) [PMID 21145461]; CUL4A (IntAct/BioGRID) [PMID 21145461]; CUL5 (IntAct/BioGRID) [PMID 21145461]; DCP1A (IntAct/BioGRID) [PMID 24778252, 25036637, 26496610, 28514442, 33961781]; DCP1B (IntAct/BioGRID) [PMID 24778252, 25036637, 28514442, 33961781]; DCUN1D1 (IntAct/BioGRID) [PMID 21145461]; DDIT4L (IntAct/BioGRID) [PMID 32296183]; DDX6 (IntAct/BioGRID) [PMID 25036637]; DIRAS3 (IntAct/BioGRID) [PMID 25640309].
BAG4 interacts with DMRTB1 (BioGRID) [PMID 34133714]; DNAJB1 (IntAct/BioGRID) [PMID 25036637]; DNAJB12 (IntAct/BioGRID) [PMID 25036637]; DNAJB5 (IntAct/BioGRID) [PMID 28514442]; DNAJB6 (IntAct/BioGRID) [PMID 25036637]; DNAJC13 (IntAct/BioGRID) [PMID 28514442, 33961781]; DNAJC7 (IntAct/BioGRID) [PMID 25036637, 35271311]; DNAJC9 (IntAct/BioGRID) [PMID 25036637]; DZIP3 (IntAct/BioGRID) [PMID 32296183]; EDC3 (IntAct/BioGRID) [PMID 25036637, 28514442, 33961781]; EDC4 (IntAct/BioGRID) [PMID 28514442]; EFEMP1 (IntAct/BioGRID) [PMID 32296183]; EIF4ENIF1 (BioGRID) [PMID 34133714]; ELAVL1 (BioGRID) [PMID 19322201]; ENDOG (IntAct/BioGRID) [PMID 28514442, 33961781]; EPSTI1 (IntAct/BioGRID) [PMID 25640309]; ERRFI1 (IntAct/BioGRID) [PMID 25640309]; FAM222B (IntAct/BioGRID) [PMID 32296183]; FARS2 (IntAct/BioGRID) [PMID 32296183]; FBXW11 (BioGRID) [PMID 25515538]; FLYWCH2 (IntAct/BioGRID) [PMID 28514442, 33961781]; FTH1 (IntAct/BioGRID) [PMID 32296183]; FYN (IntAct/BioGRID) [PMID 32296183]; GABARAP (IntAct) [PMID 20562859]; GLCE (IntAct/BioGRID) [PMID 25640309].
BAG4 interacts with GLDC (BioGRID) [PMID 34244482]; GMNN (IntAct/BioGRID) [PMID 28514442, 33961781]; GPANK1 (IntAct/BioGRID) [PMID 32296183]; GPS2 (IntAct/BioGRID) [PMID 32296183]; GRAP2 (IntAct/BioGRID) [PMID 27107012]; GRIP1 (BioGRID) [PMID 34133714]; HNF4A (BIND) [PMID 14988562]; HOXA1 (IntAct/BioGRID) [PMID 32296183]; HSF1 (IntAct/BioGRID) [PMID 28514442, 33961781]; HSF2 (IntAct/BioGRID) [PMID 25036637, 28514442, 33961781]; HSP90AA1 (BioGRID) [PMID 14559896]; HSP90B1 (BioGRID) [PMID 35271311]; HSPA1A (IntAct/BioGRID/HPRD) [PMID 11527400, 25036637, 32296183, 34133714]; HSPA1B (IntAct/BioGRID/HPRD) [PMID 11527400, 25036637, 32296183, 34133714]; HSPA1L (IntAct/BioGRID) [PMID 25036637, 32296183]; HSPA2 (IntAct/BioGRID) [PMID 25036637, 32296183]; HSPA4 (BioGRID) [PMID 14559896]; HSPA6 (IntAct/BioGRID) [PMID 32296183, 33957083]; HSPA7 (BioGRID) [PMID 25036637, 32296183, 34133714]; HSPA8 (IntAct/BioGRID) [PMID 11909948, 25036637, 29568061, 32296183]; IL13RA2 (IntAct/BioGRID) [PMID 25640309]; IL24 (IntAct/BioGRID) [PMID 25640309]; IST1 (IntAct/BioGRID) [PMID 32296183]; ITFG1 (BioGRID) [PMID 25437307]; ITIH5 (IntAct/BioGRID) [PMID 25640309].
BAG4 interacts with KCTD6 (IntAct/BioGRID) [PMID 32296183]; KCTD7 (IntAct/BioGRID) [PMID 32296183]; KIF5B (IntAct/BioGRID) [PMID 32296183]; KLHL18 (IntAct/BioGRID) [PMID 28514442, 33961781]; KLK5 (IntAct/BioGRID) [PMID 25640309]; KLK7 (IntAct/BioGRID) [PMID 25640309]; KLK9 (IntAct/BioGRID) [PMID 25640309]; KRT31 (BioGRID) [PMID 34133714]; KRTAP13-1 (BioGRID) [PMID 32296183]; KRTAP13-4 (IntAct/BioGRID) [PMID 32296183]; KRTAP4-12 (IntAct/BioGRID) [PMID 32296183]; KRTAP4-2 (IntAct/BioGRID) [PMID 32296183]; KRTAP4-4 (IntAct/BioGRID) [PMID 32296183]; KRTAP4-5 (IntAct/BioGRID) [PMID 32296183]; KRTAP6-3 (BioGRID) [PMID 32296183]; LASP1 (IntAct/BioGRID) [PMID 32296183]; LMBR1L (BioGRID) [PMID 31073040]; LRATD2 (IntAct/BioGRID) [PMID 25640309]; LYPD3 (IntAct/BioGRID) [PMID 25640309]; MAGED1 (IntAct/BioGRID) [PMID 32296183]; MAP1LC3A (IntAct) [PMID 20562859]; MAP1LC3B (IntAct) [PMID 20562859]; MCL1 (BioGRID) [PMID 23341456]; MCM2 (BioGRID) [PMID 25963833]; MEI4 (IntAct/BioGRID) [PMID 32296183].
BAG4 interacts with MLF1 (BioGRID) [PMID 33961781]; MLF2 (IntAct/BioGRID) [PMID 25036637]; MOV10 (BioGRID) [PMID 22658674]; MRC2 (IntAct/BioGRID) [PMID 25640309]; MTA3 (IntAct/BioGRID) [PMID 25640309]; MYC (BioGRID) [PMID 35013218]; MYOZ1 (IntAct/BioGRID) [PMID 32296183]; MYOZ3 (IntAct/BioGRID) [PMID 32296183]; MYPOP (IntAct/BioGRID) [PMID 32296183]; NAT2 (IntAct/BioGRID) [PMID 25640309]; NBEAL2 (IntAct) [PMID 29187380]; NEDD8 (IntAct/BioGRID) [PMID 21145461]; NMT1 (IntAct/BioGRID) [PMID 28514442]; NR4A1 (BioGRID) [PMID 33087562]; NUDCD1 (IntAct) [PMID 29021621]; NXF1 (BioGRID) [PMID 22658674]; ODF1 (IntAct/BioGRID) [PMID 32296183]; P4HA3 (IntAct/BioGRID) [PMID 32296183]; PDCD6 (IntAct/BioGRID) [PMID 32296183]; PDLIM2 (IntAct/BioGRID) [PMID 25640309]; PEF1 (IntAct/BioGRID) [PMID 32296183]; PGRMC2 (IntAct/BioGRID) [PMID 32296183]; PHB1 (BioGRID) [PMID 27025967]; PHF19 (IntAct/BioGRID) [PMID 32296183]; PKP2 (BioGRID) [PMID 34133714].
BAG4 interacts with PLAC8 (BioGRID) [PMID 32296183]; PLD2 (BioGRID) [PMID 35007762]; PLD5 (BioGRID) [PMID 35007762]; PPIL6 (IntAct/BioGRID) [PMID 32296183]; PRDM14 (IntAct/BioGRID) [PMID 25640309]; PRPF6 (BioGRID) [PMID 34133714]; PRRC2B (BioGRID) [PMID 34133714]; PSMB5 (IntAct/BioGRID) [PMID 32296183]; PYCR3 (IntAct/BioGRID) [PMID 32296183]; QKI (BioGRID) [PMID 34133714]; QRICH1 (IntAct/BioGRID) [PMID 28514442, 33961781]; RAF1 (IntAct) [PMID 37045861]; RAMAC (IntAct/BioGRID) [PMID 32296183]; RASL10B (IntAct/BioGRID) [PMID 25640309]; RBFOX2 (BioGRID) [PMID 34133714]; RBM14 (BioGRID) [PMID 35271311]; RBM22 (BioGRID) [PMID 34133714]; RBM42 (BioGRID) [PMID 34133714]; RBM7 (BioGRID) [PMID 34133714]; RBPMS (BioGRID) [PMID 34133714]; RC3H1 (BioGRID) [PMID 30209976]; RC3H2 (BioGRID) [PMID 30209976]; RECQL4 (BioGRID) [PMID 29229926]; RHOBTB2 (IntAct/BioGRID) [PMID 25640309]; RIGI (BioGRID) [PMID 32513696].
BAG4 interacts with RNF20 (IntAct/BioGRID) [PMID 25640309]; RNF43 (BioGRID) [PMID 35676246]; RPL22 (IntAct/BioGRID) [PMID 27107012]; RUNX1 (IntAct/BioGRID) [PMID 32296183]; SAMD4A (IntAct/BioGRID) [PMID 32296183]; SAXO1 (IntAct/BioGRID) [PMID 32296183]; SAXO4 (IntAct/BioGRID) [PMID 32296183]; SCGB3A1 (IntAct/BioGRID) [PMID 25640309]; SF1 (BioGRID) [PMID 34133714]; SF3A3 (IntAct/BioGRID) [PMID 28514442]; SF3B4 (BioGRID) [PMID 34133714]; SH3RF2 (IntAct/BioGRID) [PMID 32296183]; SIAH1 (IntAct/BioGRID) [PMID 32296183]; SIM2 (IntAct) [PMID 25036637]; SNRPA (BioGRID) [PMID 34133714]; SNRPB (IntAct/BioGRID) [PMID 32296183, 34133714]; SNRPC (IntAct/BioGRID) [PMID 32296183, 34133714]; SNRPN (BioGRID) [PMID 34133714]; SNW1 (BioGRID) [PMID 34133714]; SPEN (BioGRID) [PMID 33961781]; SS18L1 (IntAct/BioGRID) [PMID 32296183]; STIM1 (BioGRID) [PMID 35271311]; STK11 (IntAct) [PMID 25036637]; STUB1 (IntAct/BioGRID) [PMID 25036637]; SUOX (IntAct/BioGRID) [PMID 32296183].
BAG4 interacts with TAF1 (BIND) [PMID 12808131]; TBC1D3B (BioGRID) [PMID 32296183]; TBC1D3C (BioGRID) [PMID 32296183]; TBC1D3G (IntAct/BioGRID) [PMID 32296183]; TBC1D7 (IntAct/BioGRID) [PMID 27107012, 32296183]; TCL1B (IntAct/BioGRID) [PMID 32296183]; TEKT5 (IntAct/BioGRID) [PMID 32296183]; TET3 (IntAct) [PMID 25036637]; TFAP2D (IntAct/BioGRID) [PMID 32296183]; TFIP11 (BioGRID) [PMID 34133714]; THRSP (IntAct/BioGRID) [PMID 25640309]; TINAGL1 (IntAct/BioGRID) [PMID 32296183]; TLE5 (IntAct/BioGRID) [PMID 32296183]; TNFRSF1A (BioGRID/HPRD) [PMID 9915703, 10634209, 11909948, 12748303]; TNFRSF25 (BioGRID/HPRD) [PMID 9915703]; TNIP2 (IntAct/BioGRID) [PMID 27609421, 30561431]; TRAPPC6A (IntAct/BioGRID) [PMID 32296183]; TRIM31 (BioGRID) [PMID 34650049]; TSG101 (IntAct/BioGRID) [PMID 32296183]; UBE2I (BioGRID) [PMID 34133714]; UBQLN2 (BioGRID) [PMID 33277362]; UNKL (IntAct/BioGRID) [PMID 32296183, 34133714]; USP22 (IntAct/BioGRID) [PMID 32296183]; VCL (BIND) [PMID 15163412]; VIM (BioGRID) [PMID 34133714].
BAG4 interacts with VPS37C (IntAct/BioGRID) [PMID 32296183]; WNK1 (IntAct/BioGRID) [PMID 28514442]; WWP2 (BioGRID) [PMID 25071155]; YAP1 (IntAct/BioGRID) [PMID 28514442, 33961781]; ZBTB38 (BioGRID) [PMID 29490077]; ZBTB45 (IntAct/BioGRID) [PMID 32296183]; ZBTB5 (IntAct/BioGRID) [PMID 32296183]; ZIM2 (IntAct/BioGRID) [PMID 32296183]; ZNF318 (IntAct/BioGRID) [PMID 28514442, 33961781]; ZNF703 (IntAct/BioGRID) [PMID 28514442, 33961781].